abnormal calcium level
Mus musculus, Mouse Genome Informatics, Mammalian Phenotype annotations of single-gene genotypes

any anomaly in the concentration of calcium in the body or bodily fluids

Identifier: MP:0020879
Parent terms: is a abnormal mineral level; is a abnormal calcium ion homeostasis
Child terms with annotated genes: abnormal circulating calcium level (332); abnormal urine calcium level (31); abnormal platelet calcium level (5); increased calcium level (168); decreased calcium level (184); abnormal milk calcium level (1)
Further genes annotated only to more specific terms: 353

Genes whose perturbation gives this phenotype (3):
- Atpsckmt (ATP synthase C subunit lysine N-methyltransferase): Atpsckmt<em1(IMPC)J>/Atpsckmt<+> PMID:37944527
- Plcg2 (phospholipase C, gamma 2): Plcg2<em1Msasn>/Plcg2<em1Msasn> PMID:34254352
- Slc48a1 (solute carrier family 48 (heme transporter), member 1): Slc48a1<em1Ih>/Slc48a1<em1Ih> PMID:31571584
